rps27a
Homo sapiens, Harmonizome dataset GeneRIF Biological Term Annotations

ribosomal protein S27a. Ubiquitin, a highly conserved protein that has a major role in targeting cellular proteins for degradation by the 26S proteosome, is synthesized as a precursor protein consisting of either polyubiquitin chains or a single ubiquitin fused to an unrelated protein. This gene encodes a fusion protein consisting of ubiquitin at the N terminus and ribosomal protein S27a at the C terminus. When expressed in yeast, the protein is post-translationally processed, generating free ubiquitin monomer and ribosomal protein S27a. Ribosomal protein S27a is a component of the 40S subunit of the ribosome and belongs to the S27AE family of ribosomal proteins. It contains C4-type zinc finger domains and is located in the cytoplasm. Pseudogenes derived from this gene are present in the genome. As with ribosomal protein S27a, ribosomal protein L40 is also synthesized as a fusion protein with ubiquitin; similarly, ribosomal protein S30 is synthesized as a fusion protein with the ubiquitin-like protein fubi. Multiple alternatively spliced transcript variants that encode the same proteins have been identified.[provided by RefSeq, Sep 2008] (NCBI Entrez Gene Database, 6233)

Set type: biological term
Association: gene-biological term associations from literature-supported statements describing functions of genes
Measurement: association by literature curation

Genes (2):
RPS27A, TP53
